Organism: Drosophila melanogaster
Source: FlyBase gene groups

Members (3):
- Elba2 (Early boundary activity 2)
- Elba1 (Early boundary activity 1)
- Elba3 (Early boundary activity 3)

Gene group: Elba boundary factor complex (ELBA)
Identifier: FBgg0000720
